Organism: Homo sapiens
Source: Gene Ontology annotations
Aspect: biological process
Evidence codes: IMP mutant phenotype

Genes annotated directly (1):
- GCM1 (GCM transcription factor 1): involved in, IMP PMID:19219068

GO term: regulation of cell differentiation involved in embryonic placenta development
Any process that modulates the rate, frequency or extent of cell differentiation that contributes to the progression of the placenta over time, from its initial condition to its mature state.
Identifier: GO:0060800
Parent terms: is a regulation of cell differentiation; is a regulation of reproductive process
Regulates: regulates cell differentiation involved in embryonic placenta development
